autosomal recessive intellectual developmental disorder 64
Homo sapiens, Rat Genome Database disease ontology annotations

An autosomal recessive intellectual developmental disorder that has material basis in homozygous mutation in the LINGO1 gene on chromosome 15q24.

Identifier: DOID:0081225
Synonyms: INTELLECTUAL DISABILITY, AUTOSOMAL RECESSIVE 64; LINGO1-RELATED CONDITION; Mental Retardation, Autosomal Recessive 64; MRT64
Parent terms: is a autosomal recessive intellectual developmental disorder
Evidence codes: IAGP association of genotype and phenotype

Genes annotated directly (1):
- LINGO1 (leucine rich repeat and Ig domain containing 1): IAGP from ClinVar; IAGP from OMIM; IAGP from ClinVar PMID:25741868; 1 more
